Gene set: vesicle
Species: Homo sapiens
Database: Harmonizome dataset GO Cellular Component Annotations 2015
Description: Any small, fluid-filled, spherical organelle enclosed by membrane or protein. (Gene Ontology, GO_0031982)
Link: http://amigo.geneontology.org/amigo/term/GO:0031982
Set type: cellular component

Genes (3178):
COTL1, TBC1D25, EFEMP2, PSMD6, GNAT3, NEBL, APAF1, LDHA, FERMT3, COL12A1, SVIP, PRPH, ZPBP2, SPPL2A, DYNC2I1, TOMM70, CPM, SIAE, CYB5R3, FABP5, RAB2B, CTBS, BIN1, RARRES2, TTR,
THBS2, SAFB2, GALE, SLC44A1, SPINK1, PHLDA3, SECTM1, AGFG1, BHMT, GNG2, CYB5A, EFEMP1, AGT, SLC35F6, ALDH9A1, GPR180, COPB1, NAA16, CLCN7, LSP1, GKN1, CYSRT1, OMD, BCAM, NARS1,
RAB10, CRTC2, PRKRIP1, YKT6, SCAMP1, HNRNPL, GPC1, S100A13, GNAI3, NPTX1, COASY, PLS1, COCH, LMAN1, ZMPSTE24, TRPV4, SPRR3, FBP2, ICAM1, PTTG1IP, RAB9B, FH, PMP2, MFAP4, ADAM10,
HSPA12A, AP2A2, FN1, POTEI, DPEP1, UGGT1, BEX5, PRDX5, RPS17, SERPINB1, SYAP1, UGP2, GALNT7, DLG4, STX4, PALS2, NT5C, CAPN11, SPX, CTTNBP2, CTSG, CP, UQCC1, PIK3C2A, FABP1,
PGM1, ITGB3, GET3, RSU1, KDR, COBLL1, ACE2, EEF1E1, HCRT, PSMB7, AGRP, UPK3A, TAC3, PLD1, FAM171A1, FSTL1, PRSS16, BPNT1, LYPLA2, BLMH, UNC13D, AZIN2, GCA, SLC20A2, HERC3,
PARP4, PROM1, PLPP3, HNRNPA1, SLC26A9, GRIN2B, CPNE7, ASL, JADE2, MBLAC2, CRB2, VTN, PAH, SPINK5, AK1, RABAC1, SAA4, TXNRD1, CTSC, BSG, NIT2, SIRPB1, DDAH1, PSMA6, KRT12,
IGSF11, SEPTIN7, GGH, MAN1C1, ARL1, PLXNB2, NAPRT, PPP3CC, TNXB, ATP6AP1, IST1, UBAC1, COMP, RNASET2, MUC4, PLA2G2A, FOLR1, COL6A1, MMRN2, ATP6V0D2, NAGLU, ATIC, GK, CAP1, TUT4,
HYOU1, PSMD12, TMEM74, IFT172, PLG, RPS15A, CPB2, TAF6L, COL6A3, PSAT1, RAB39B, GNPDA1, TUBB2A, UGDH, PHB2, LRRC15, TUBB4A, PCBP2, KRT25, GNG12, VAMP8, ALDH3A2, PIN4, NAIP, ACAT2,
PECAM1, PFDN2, EPS8L2, ADH5, CDSN, MREG, ITGB2, TSPAN8, CYSTM1, SFRP1, ST3GAL6, GGA2, RNF149, TSG101, FUCA2, SYT7, MUC16, ARPC5, TRIP10, TMEM132A, GYG1, CPNE4, DDX23, CBLC, SLC44A2,
COLEC12, SMO, TRH, BPIFB2, SERPINI2, ANKRD27, CD2AP, MYO15A, ACTN4, MUC1, ADD2, VPS13C, SH3BGRL3, CASP14, DIP2B, POFUT4, ITGB6, CD37, USP8, KRT15, TLN1, PRSS1, EHD3, LCP1, TRAP1,
SCEL, ALDH16A1, KIF27, SRSF2, RPS13, PPP2R1A, FASLG, DHX36, CHMP5, BPGM, GEN1, ASH1L, SH3BGRL, CHGA, CDKL1, LYN, TRPV6, SLC7A8, AHSG, BAIAP2, SSR4, DPP4, ENTPD2, ALYREF, RPL10A,
GFRA1, HYAL1, CDH11, ACRBP, CYFIP1, HILPDA, NHERF2, PI4K2A, SAMM50, LIPA, TTC38, FXR2, UBE2L3, HMCN1, TMEM205, BASP1, CD44, GAREM2, SLIT2, PRELP, SLC2A8, PAPPA2, SRGAP2, ARHGAP30, PLBD2,
SCG2, MYADM, MDH1, H2AX, AKR1A1, SDC1, DES, AKR1C1, VEZT, ZDHHC15, LUZP1, CLDN5, GNB3, ATP6V0D1, NTF3, TGFBR3, EFHD1, LAMB2, RASAL3, DVL1, PCLO, S100A10, LTBP3, MGST3, PPT2,
SEMA3C, SLC5A5, KPLCE, PABPC1L, MYH9, CD300LG, SLIRP, TIMP1, RHOF, GBP2, SEMA5A, ARL6, FABP9, SELENOF, VPS25, PVR, ATP6V1B1, SOCS1, NDUFB10, CLK3, HYAL3, CAMK4, SCIN, CLVS1, SPTBN1,
MOB1A, CD46, MTARC2, MTSS1, AXL, PSMB3, GPD1L, FAM20C, ADGRG2, PRCP, SLC7A5, PACRG, ALDOA, PON1, FCGR2A, TSPAN3, CUBN, HPRT1, COL6A2, CRABP2, TCN2, FLG2, CHCHD3, PUDP, ATP5F1A,
DBI, GNB1, UPK1A, DNPH1, MAP4, ATP1A3, SPARCL1, PTPA, HUWE1, LACRT, CD101, TM9SF1, FETUB, TAOK1, ARRB1, FNBP1L, RTN4RL1, DECR1, RAB31, RAP2C, CROCC, REG1A, RBBP9, RAPGEF2, RPH3A,
RAP2B, KRT35, FIGNL1, AKR7A3, ALB, NIT1, RACK1, GPRC5B, ECRG4, GUCA2B, GNAL, S100A14, PDGFD, APPL2, SLC23A1, CES3, NUMA1, RTN4, OPTN, YWHAE, CATSPER3, KLK11, FCGR3B, THBS4, IL10RB,
PSMC6, PTPN1, RPL26L1, OSTF1, ALDH7A1, CDC42BPA, CAV1, PRKCZ, PLPBP, SLCO4C1, VEGFA, F7, NXPE4, TCTN3, CPNE1, SDF4, APRT, RPL26, CRP, ELAPOR1, PDGFRB, PCMT1, AP1M1, NPHS2, CDH13,
VGF, C7, CLTCL1, NRF1, SNAP91, RPLP1, CLDN11, MID2, CEACAM8, SLC34A1, CPQ, TEKT3, SYPL1, CAPN5, WAS, ETFA, RPS14, DBNL, CPPED1, ASXL1, CLSTN1, SYP, TMPRSS11B, VTI1A, TSPAN1,
MPO, MAP1LC3C, H1-8, ACP2, COPA, RPL34, QPCT, GLIPR2, DUSP3, TTYH3, LTA4H, ITGA2B, VWA2, FLOT2, TUBB6, CEACAM5, PCBP1, CLN5, RAB27A, IL18, VAV3, RIDA, SPTBN4, UGT1A6, PSMD11,
POTEE, TPRG1L, ACSL4, RPL30, CSK, MPDZ, HSP90B1, KRT27, FUT2, ENO2, TEX22, SRGN, CEMIP2, C9orf72, CDK1, SERPINH1, RTN3, ABCA3, DENND1C, VAMP2, CREG1, NAPG, VANGL2, DENND1B, GSN,
PTGES3, CAV2, DNASE2, ACOT7, EHD1, OXT, TNPO1, SNX29, ACSBG1, PRKCB, SERPINB5, ACOT11, CANT1, SORL1, RPS3A, AKR7A2, VPS37C, PSMB9, EFNB1, PSMD13, GPX3, KLK2, MTPN, ZG16B, AASDHPPT,
NECTIN2, PDIA6, GLUL, STOM, EPCAM, DDR2, ACOT2, GOPC, RYR2, HIP1, H2AC12, HLA-DRB5, CDHR2, SCN11A, VNN1, SPNS1, C1GALT1C1, YWHAQ, OLFM4, ANKFY1, KRT16, DNAJC11, RACGAP1, SLC13A2, AGRN,
CALML5, H2BC14, GLG1, PSMA4, SEC13, XYLB, MVP, RHOA, SYT13, ARHGDIG, CNKSR2, RRM2B, DLG1, PIGT, CLSTN3, LGALS1, MYO7B, GNS, KLK3, TMEM192, UBASH3A, CAMP, COX7A2, DNAJC7, YWHAZ,
ANTXR1, WWP2, ATP5F1B, OCLN, AKR1B1, GSTM2, MYLK, VWA1, GPC3, CDK16, IL1RN, VPS33B, ITGB8, RRAS, DDTL, LSR, CRHR1, FLG, C1QTNF5, DNAJB1, FAT4, CRYM, PTPRF, SMR3B, SSC4D,
RAB9A, CD300E, BGLAP, HBB, EIF6, STK31, THSD7A, ANO6, TRHDE, PSMD8, RIPK2, GPRC5C, EPHA10, NEDD4L, SPACA7, PEX1, SPACA4, KRT7, CTSV, WFDC2, APLP2, PTPRS, BST1, ITSN2, POLG,
H2BC15, ADIPOQ, PYGL, HSPA2, ADSS2, LUM, SGSH, CLIC4, CARTPT, PRKCA, DCTD, HSPA5, DLL1, H2AC20, PSAP, CPE, GRM4, CEP250, YIPF6, WASF2, HS6ST2, CUX2, PCDHGC3, CD36, PGA5,
ARL8B, PGLS, RPN1, PABPC3, NDRG1, SLC46A3, SH3GL3, STEAP4, MARVELD3, STK26, CAPN7, HSP90AB1, CCDC25, ARPC1B, CD177, BMP5, TUBA1C, TM7SF3, IFT74, GAPDH, TNFSF10, SPAG8, DUOX2, BAIAP2L1, BPTF,
CLTRN, SERPINF1, PABPC1, IGF2, PGD, BTD, GGT6, PSG4, RAB43, SH3BGRL2, TUBA1A, HLA-E, PLA2G15, TPMT, GPC4, DNAJB9, LAMA4, CRYL1, STXBP1, SMIM24, NEU1, NEDD4, NAAA, ITIH3, MYH14,
SMPDL3B, ABCB6, RPL7, LILRA5, SLC1A4, MINPP1, ACRV1, HEATR5B, PTPRN2, ALDH3B1, SLC47A1, SLC22A2, NPPC, RBKS, ARSD, APOC3, AXIN2, RAB22A, GCK, BLVRB, TMED9, ACADSB, STARD4, MARK3, DLK2,
C11orf52, MTM1, ADAMTS3, ANXA1, PTGS1, TUBGCP6, ISOC1, NAT8, ARRDC1, ABAT, MGRN1, GRHPR, DAG1, RPL7A, VPS28, IL33, CTTN, RNASE6, SYTL5, KRT26, ANXA2, OLFML3, HIKESHI, SNAP23, PIK3C2B,
SZT2, GEMIN4, RPL3, TXNDC8, H1-5, APOA2, SPON2, SMS, OLR1, CRISPLD2, FREM2, C1orf116, C8G, MGAT1, RAP1B, MNDA, SUCNR1, TREML1, RAB7B, STK25, SYT8, CTSF, UQCRC2, DYNLT4, PEBP4,
SH3GLB1, IMPDH2, HYAL2, APOH, ANXA4, NPEPPS, MDP1, MAPKAP1, SPATA31H1, LYPLA1, LCN2, NGF, PPP2CB, B2M, PLOD1, FGG, H2AC6, BCL2L2, LRRC26, DNM3, GSTA1, RPS29, TWSG1, RAB6B, MYH11,
SV2C, PEF1, HSPH1, FSTL3, CHMP4B, ESD, B3GAT3, IDUA, OGN, IMPA1, RGMA, DNAJC3, TSLIG1, ARL3, LCAT, TSSK2, CD74, PPP1CA, CFHR1, KALRN, CHMP4C, CLEC14A, AQP5, ENPP4, ELFN1,
SEPTIN2, C6orf120, AHCY, GCHFR, ALDH1A3, MYLK4, NME3, KRT6A, FAM20A, LIN7C, PRNP, CLDN2, HBZ, ATG14, RAB3A, CIMAP3, BBOX1, ST6GAL1, ATP1A1, ELOB, NDUFB4, CYBRD1, FGFR1, NDUFB9, FCHO2,
GNG4, TRIM23, PSEN1, SCRIB, PRDX4, CXCR4, SERPING1, COX5A, NUCB1, EIF2S3, RGS19, GRB2, NOX3, PCOLCE2, GIPC2, KIFAP3, LAMTOR3, RPS20, SNUPN, SLC2A1, NCF4, SLC12A2, ANP32E, ABHD14B, CCNY,
PPP2R1B, KRT24, RPS9, ACAA2, PARD6B, C19orf18, C5orf46, ABCC11, BEND7, LANCL1, C1RL, ABCA2, MXRA5, ACYP1, BRK1, RBP5, YIPF3, NRSN2, H2AJ, PLCD1, DNAJA2, POGLUT1, RPL24, PAFAH1B1, MAP1LC3B,
RND3, SPG21, TGM2, RELT, SPACA3, RHOBTB3, ZP1, GPA33, CA4, SYTL4, TFRC, LYZ, ACTA2, COPS6, HNRNPC, TFG, IGLL5, GSTT1, RAB4B, KNL1, FES, TRAPPC8, ST3GAL1, GLRX3, RAB17,
CRHBP, CD276, KLK13, TMEM38A, KRT28, BECN1, ABHD14A, LPAR2, OCRL, STX1A, RHOJ, H2BC21, PLOD2, HAO2, AXIN1, PGK1, MLLT3, SCGB1A1, SNX9, UBE2NL, ERLIN2, ALDH1L2, HPS1, ACADM, RALA,
GHITM, ZP2, SHMT1, STMN1, FGFRL1, FGL2, LAMTOR1, UBB, DNAJB4, ERP29, HP, S100A8, ADGRV1, PSME1, TMEM256, THRB, WNT9A, F11, EPS8L1, EEA1, CLTC, SPESP1, GALC, ADGRG1, ACTBL2,
AHSA1, PRDX3, ANXA5, LILRB4, COL5A1, GBA1, ECI1, CISD1, SLC9A3, FTCD, FSHB, RFC1, MTCH2, CD248, SORD, JCHAIN, PLAU, JUP, SERPINB4, ZNF420, SLC39A12, ITGAV, MRGPRF, SPAST, CTNND1,
SLAMF6, TSSK1B, BRSK1, ACTR3C, RAB3C, VAT1, HSPA6, FOLH1B, KIF3A, COX4I1, KRT1, SLC2A4, ORM1, ZNF486, EHD2, DOC2B, CD5L, NIPBL, CMTM6, SPNS3, PHETA2, TUBB4B, PAFAH1B3, SERBP1, RPL14,
CALU, DDB1, SOD3, ARF1, SNF8, SOD1, PKM, GCNT3, DPP3, RAB29, ARMC3, ECM1, SHROOM2, RIN3, CLIC5, PDGFC, ITGAL, SERPIND1, GALNT2, ATP6AP2, LRRK2, GLOD4, EIF4E, LDHC, IBSP,
EEF2, TOR1A, ZNF445, MXRA8, ASAH1, RABGEF1, PDE6D, ARC, RENBP, KLK5, CRYAB, TMC4, CZIB, CFAP70, SLC24A5, PI3, AKAP3, YWHAB, THY1, STK16, NCAM1, FGL1, TPI1, RAC1, CANX,
KRT38, PLSCR4, PDIA3, NANS, PHPT1, CAPZB, MT-ATP6, PSMB6, SNAP25, OLA1, TGFBI, ITCH, SCRN2, PHETA1, SLC22A12, ARL6IP5, SLC9A6, FBP1, HOGA1, LRP2, VTA1, KHK, SFTPC, SLC2A5, IQGAP2,
FAM168B, PVALB, NUTF2, KRT19, RHCG, CHMP2B, GRIN1, SCGB3A1, SCG5, CS, ACE, SULT1C2, RAB7A, ITGA1, KRT6C, HNRNPD, ATP5MF, RRM1, SERPINB9, PGAP6, SERPINB8, BTN2A1, P3H1, EIF4A1, FZD4,
NUBP1, ICAM3, ANXA7, KRT6B, BICD2, CD7, PTH1R, VPS26A, GMPPA, TMPRSS2, PPM1L, RPS8, RTN4RL2, ACTR2, PTPRJ, SLC40A1, CCT7, KRT13, GRIA2, H2BC18, MEP1A, GLB1, FXYD3, IFITM3, OXSR1,
RPS11, INSR, ACTN2, SYNGR1, TYRP1, RPL15, KL, PSME2, CD63, PLAT, STX5, CCDC88A, ATG9B, PACSIN1, PLPP1, KIRREL1, KIT, CYRIB, BAX, RPS28, MRAS, ARG1, EIF2S1, AMN, CD58,
FAM3B, CST3, LAT2, ARHGAP1, RPS2, HSPE1, EZR, AARS1, FSCN1, AKR1D1, LRRN4, AMOTL1, SYNE2, PEX11B, SDCBP, CD48, STXBP4, PLAUR, SERPINB3, KLHL12, PRXL2B, CHIC2, DSTN, C2, UGT2B7,
TEX14, ANXA9, MYO7A, GNG10, PRTN3, F2, FBLN7, MAN1A1, RAB13, TIMP2, IAH1, RAC3, CNN2, LASP1, SRI, MGAT4A, CA6, C16orf89, COMMD9, ARPC3, GOLGA2, RDX, AUP1, KRT76, ECPAS,
SLC5A12, RIMS2, HPGD, NID1, C1QTNF3, ENTPD4, VIM, TPST2, ZDHHC1, KIF5B, SBSN, PLEKHA7, ACR, DEFA3, EPX, SLA2, B4GALT3, TBC1D10A, BLOC1S3, CCT6A, ENOPH1, ZSCAN23, ABHD6, RAC2, CDH15,
SPNS2, AIMP1, ANG, AFM, RNASE7, NUDT14, CD86, RAB24, GALNT3, DOCK10, ITGB1, HNRNPK, MYH3, YBX1, PILRA, WIPI1, SPRN, RPL31, CDC42BPB, LRRC57, MAL2, DDX3X, FAM234A, PIP4K2C, SULT2B1,
KRT36, ERMN, RAB6A, C1QA, BICD1, KRT32, PIKFYVE, SARS1, PROZ, MTHFD1, TAB3, SERINC2, CSTA, MUC5B, ARHGEF18, TMEM35A, RPS25, SERPINA5, GDA, HRG, TMEM106B, SYT1, IGFBP6, PHGDH, CYP4A11,
EXOSC9, LGALS3, FNDC11, PKD2, INKA1, GDF15, GDI2, GNG7, TOLLIP, VCP, PPP1CB, CTDSPL, FCRL4, CHST14, AAK1, ARRDC2, PTER, PWWP3B, GNAI1, SCARB2, NQO1, PGC, TBCA, MTNAP1, SV2B,
FUT6, APOA1, AGMAT, CRNN, PGAM4, RAB11FIP5, STXBP5, PTPRA, MSN, AGAP2, MEST, PALS1, CFL1, NIBAN2, IFT20, PTGDS, BLOC1S6, CPZ, PLCG2, BROX, CORO1B, PDHB, CKB, CCDC30, SNCAIP,
SPHKAP, TF, KRT77, MAPK14, SPRR1B, FGFR3, BANF1, CPNE9, COMT, MYH13, ZNHIT6, MYOF, COL1A1, ATP6V1G2, TMEM109, RAPGEF3, ADGRF5, NTPCR, A2M, STX3, RAB32, ABCB11, RP2, ALDH1A1, AMOTL2,
RAB23, GMPPB, TFF2, SLC6A14, FLNB, PSMA1, TP53INP2, ACTR1B, ARL15, FKBP5, TRAPPC4, WWP1, HLA-DRB1, F12, JMJD8, BST2, PCK1, CADM4, PGLYRP1, NEB, SH3GL2, VASP, CLEC3B, CHD2, GFUS,
TUFM, STX7, MYO5A, BTN2A2, RAB4A, RBMX, FKBP2, KRT18, SERPINE1, TMEM187, NAP1L1, FYCO1, CTSA, RPS3, VPS37D, PADI1, MARCKSL1, DSG1, RAB3B, SKP1, FBLN1, NAPA, PI15, SEC31A, BRCA2,
CATSPER4, AP3S1, VCAM1, KRT14, SLC37A2, RHOQ, REEP5, DNAJA1, IQGAP1, MPHOSPH8, CDHR5, GRN, MARCHF2, A3GALT2, HINT1, GABARAPL2, CD84, MFGE8, KLKB1, PLA1A, HEBP2, NDUFA13, LAMA2, THRAP3, CSNK2B,
RAB39A, RPS16, LOC81691, PPA2, PDCD6IP, CFI, GNB2, UBXN6, PGA4, STX10, ARHGAP23, DPYSL2, NFASC, TAF1B, ERP44, GSTK1, MUC13, HAX1, EHD4, GP6, MTMR11, FBL, PLXNA1, HEBP1, CAPG,
CLU, ECHS1, EPHX2, CNFN, PDCD6, SIT1, ITGB4, DSG2, GSTA2, ARPC2, SLC22A8, IVL, VAMP3, LAMA5, GRIA4, SLC27A2, KRT37, TUBB1, CTSH, VMO1, CD27, HAGH, GBP6, PGLYRP2, SNX3,
NCCRP1, PKD1, PACSIN3, C8B, DNASE1, HTR2A, GGCT, PLA2R1, PFAS, A4GALT, ANGPTL6, TOM1L2, H2AC14, HIRA, CD81, GK2, GALM, RPE, RPS18, KIF9, TRIM36, HEXB, SYT5, EDIL3, GPX1,
KCTD12, P4HB, FNBP1, ARHGDIB, IGFBP7, SIRPA, NSF, PODXL, LIN7A, PACS1, RYR1, GSTA5, CMPK1, YIPF2, ATP6V1E1, RAB12, NLRP4, C1QC, HAAO, MYH10, ANXA11, EPHB4, RPS4X, SAT2, SLURP1,
SRP14, UFSP1, COL18A1, SQSTM1, LPO, PSMB5, HINT3, ARL8A, TMEM59, OPRD1, CDC37, PCSK1N, CAPZA3, SYTL3, NQO2, H2AC21, SNX17, TGM1, RAN, SLC36A2, FAM3C, OPCML, UNC93B1, PSMB1, MARCKS,
CPNE5, CPN2, DNM2, SLC39A2, SAA1, RPS10, PPT1, SNRPD3, KIAA0319L, ATP5MK, VDAC1, PSMD2, NUDT3, SPARC, KLK7, THBS1, SLC6A19, NUDT1, PSMD7, DAD1, CYBA, RARS1, TXNDC16, VPS36, MLANA,
AKR1C3, LRP6, GDPD3, MCF2, CRISPLD1, GRIP1, SAR1A, MAN1B1, TLR9, GPNMB, MARVELD2, CCT3, SERINC1, PPA1, HEXA, FGFR2, UCHL3, PSMD3, DHRS4, LAIR1, ENO1, CD209, TKFC, ATP6V0A1, PROS1,
APH1B, MUC7, PSMA3, URM1, INHBC, DAAM2, STXBP3, VPS4B, ASTL, AMPH, CHMP4A, AKR1C4, NEGR1, SLC39A5, ANGPTL1, WASL, GARS1, SERPINF2, FAM209A, LRP1, OGFOD3, GPX2, PTBP1, ACTR3B, CAND1,
LSM6, STX11, CFHR3, MVK, DNHD1, GSTO2, RAB8B, SYTL2, PM20D1, UBC, RAB8A, CNTLN, VDAC3, ACTN3, PYGM, FCHO1, ESAM, GGNBP2, MAN2B1, RBSN, TNK2, CLMP, PCOLCE, MALL, RGL4,
PRXL2A, PCDHGC5, SLC22A11, FUCA1, HSPA8, NOD2, PFKL, MUC21, PA2G4, C1S, AGA, NCF1, RPLP2, BCR, DRD3, RHOG, CC2D1A, GP2, GOLM1, POMC, MYO5B, FIBP, CD300A, FLRT2, ITLN1,
HGD, EYS, MINDY1, SCLT1, SNTB2, FBLN2, GPLD1, GANAB, DDX5, PFKM, ADIRF, RAB14, PCBP3, XPNPEP1, ALDH8A1, CD9, DOCK2, PCSK1, TRAF7, TRMT112, CPVL, RNASE2, UEVLD, TGFA, PTPRG,
GLA, SCFD1, CTNNA1, ATP5PB, ATP6V1E2, LYPLAL1, ARRB2, KRT75, ITIH4, GALK1, NPR3, SPINT1, ERV3-1, ENPP3, ACVR1B, TOM1, RHEB, DRC9, CHMP2A, NUDT9, RESP18, PRADC1, CPNE3, ADAM9, RAB2A,
MYL6, SNX12, SFN, FUT8, P2RX4, PRPS2, PROM2, PLAA, HSPA13, DNAJC14, HRNR, SCN8A, LCN1, ASPA, TBXA2R, UBE2K, SFT2D2, H2BC5, MELTF, LYVE1, PPIC, LRBA, RAB38, SDSL, SCNN1B,
TMEM52B, KLC1, ETFB, MAP1LC3A, ADGRE5, ALPL, SLC22A13, PAICS, HGS, HTRA1, GAMT, TP53I3, PTP4A1, HSPD1, PKN1, RAB33B, GP5, CSPG4, SCARB1, XPC, UFM1, CAPZA1, ATP6V1F, STAU1, DMKN,
FBN1, ANGPTL2, CXCL12, IL1B, DPT, PDCD10, B3GNT2, GPRC5A, AQP1, LDHAL6A, GATM, MFF, ITGA3, KRT31, HPS4, LAMP1, FKBP1A, XPNPEP3, CTSD, AMBRA1, IRF6, FCGBP, NDRG3, AIF1L, GNA13,
ENTPD6, RPL23A, MESP2, HDDC2, MNMIP1, CAPNS1, ATP7A, SLC38A1, TRMT10A, LTF, RARRES1, GLRX, KLK14, TMEM168, MYO1E, SMIM1, ITSN1, SRC, NHERF1, MGAM, SPACA9, TUBB3, UPK1B, MPDU1, EIF3B,
RPS7, ST14, SPTAN1, FXYD2, TSPAN4, VAPA, RILPL2, RPLP0, PRSS12, RBP3, ATG9A, MIF, CLASP1, NCOA3, IGFALS, AVP, ZNF114, PRKAR2B, ABCB1, IGSF8, NBR1, SHISA5, FRK, CTSZ, VPS50,
PSMB4, LHB, SHMT2, ACLY, DDX19B, TSPO, STX19, BMP6, FAM151A, DAPK2, MT-CO2, YWHAH, MARS1, YIPF5, SNED1, ITGA4, GOLGA4, MLPH, APOC1, CACYBP, SLC30A8, CRB3, TST, GNAQ, CSF1,
PCNA, ARSB, CREB5, F3, CD53, FCER2, SCPEP1, GALNT15, VPS11, DAB2IP, TMED4, PDIA4, MDH2, ADAM15, TMEM33, SPG11, ACTR3, DDR1, SLC2A3, CLCA4, LRG1, CALML3, CCL28, SLC18A2, CD70,
OPRL1, GNA11, USP6NL, PCDHGB5, KMO, SCAMP3, NUCB2, CUTA, SERPINA1, CCL2, MYOC, TIAM2, LPL, CLN3, SLC22A5, PTPRO, TBC1D7, TREH, CALY, ALDOC, CEACAM1, PRSS8, SERPINA4, DARS1, RPL11,
EDF1, MAPK3, C3, CTSB, ASS1, ANPEP, PRSS3, ALDOB, DST, VPS4A, TSPAN15, PLEC, CAPS, RAB27B, CYS1, SYN1, TAGLN2, GAS6, CD207, ADAM8, PDLIM2, MME, CHMP1B, HSPG2, C1R,
CRK, CD55, PTPN13, CPNE8, DUT, LAD1, ARFGEF2, LAMA3, SLK, RPL12, POTEJ, UVRAG, NPFF, LYNX1, CD82, PACSIN2, RFTN1, SI, KRT2, UQCR10, ENPEP, PPIB, ATRN, BID, MST1,
ARSA, RAP2A, S100A7, TGM4, MAN2A1, MAP2K1, CHP1, SPTBN5, CHMP6, TXN, SLC13A3, SND1, RAB5C, ENPP6, WDR1, SKIL, PDXK, TECTA, CYFIP2, NRP1, HPR, CALHM5, CD79B, A1BG, H2BC13,
PRKACB, FURIN, ICAM2, SYPL2, AOX1, FBXO2, ARF6, SYN3, SGIP1, KPRP, TECPR1, NAPSA, SEMA3G, MTCL2, TMC5, RNPEP, PTMA, PCBD1, PLP2, SLC3A1, AHCTF1, TAX1BP3, GIPC1, LBP, PIK3IP1,
VAMP5, PGM2, AMBP, CR1, DPP7, EPS8, DRD2, AVPR1A, FAM162A, CFTR, TNIK, SLC12A3, C8A, HID1, TYK2, NAXE, GOT1, GPT, TMEM198, CAB39, LIFR, PITPNA, NTS, SLC12A9, PMVK,
NEDD8, VCL, CTSL, PRKCI, PATJ, LTBP2, MMP14, ANXA3, SLC6A17, MON2, PSMA5, LGALS9, USP14, DMTN, ATP6V1B2, CPNE2, STUB1, ADCY1, DCD, ALAD, MAP1LC3B2, ACP5, RPL28, CDH1, SLC26A11,
GLYAT, SLC34A2, MAN2B2, ALDH2, RAB35, DPYSL3, LAP3, APOE, ATP6V0A4, GRM5, CLCF1, PSMB2, PDCD1LG2, RTN4R, TRIM9, EXTL2, NT5E, FLNA, EPN3, PRKCD, SENP2, EIF3I, ACP3, SLC6A13, FRMPD1,
TMED10, UGT1A9, GART, CA2, SRPRA, ZNF711, GABRB2, PCSK2, GC, RRAS2, HPCAL1, TXNL1, ACSM1, FMNL1, SPEN, DYNC1I1, CD320, MB, TYR, RPL4, CACNA2D1, CAV3, PFN2, CAPN2, COL5A3,
HNMT, SPAG9, H3-4, BTK, CFH, KLK1, ST3GAL4, MYO1G, SEPTIN11, ACTG2, TPT1, RNASE1, CTDSP1, THSD4, ATP6V1A, RAB3GAP1, BHMT2, DSG3, ERG28, SUCLA2, MSRA, B3GNT1, HSP90AA1, SCNN1A, CLCN3,
SEMG1, POLG2, ATP1B3, DYNC2H1, TIMP3, PLEKHF2, SLC5A10, PRDX6, KRT3, ECE1, SDC4, CADM1, SERPINA6, PHIP, LAMB1, FFAR4, ECHDC1, ITGB5, PFN1, VWF, MYO1B, CARHSP1, TEX264, ACP1, SLC1A1,
ATP6V0C, HLA-DRA, DDX11, SV2A, CD93, DNM1, KLK12, ATP5MG, PCK2, ORM2, RAB5B, DYNC1I2, GYPA, CCT5, COXFA4, GFPT1, STEAP2, S100A6, CR2, SPHK1, SEC14L2, ITIH1, DDT, BLOC1S5, KCNA1,
ATP6V1H, SPR, FGR, COPS8, GFRA4, AP1S1, TEX261, S100A9, PAXX, APMAP, LAMTOR2, CLIC6, EVPL, APEH, LFNG, CDH6, AP1G2, TAX1BP1, OSBPL1A, SNRPE, EDN1, PCSK9, ATP5PO, CFAP20, UBE2G1,
SLC5A8, FAH, GDF2, SPP1, PLSCR1, LGALS8, KRT9, ART3, TMC6, N4BP2L2, CRCP, SLC30A3, BDNF, BLVRA, HBM, TPM3, ENDOD1, IDH2, NID2, MMP24, SEMG2, F9, MAPK1, TINAGL1, ACAT1,
VDAC2, FABP3, TFF3, WARS1, PLVAP, CSE1L, GPRASP3, APOB, SMPD1, GUSB, PLD3, EEF1AKMT1, ARMC9, ABCB4, SHBG, FGFR4, RAB11A, FOLH1, EML5, KRT33B, HIP1R, PTPRC, SCAMP2, SIPA1, C6orf58,
EPDR1, NPC1, ITM2B, VPS13A, HNRNPDL, CILP2, SMC2, KIFC3, SH3BP4, EIF3K, PPIAL4A, VASN, KRT73, QPRT, BLOC1S1, PSMC5, COL14A1, MPST, PIP, CYP2J2, APP, CAT, FAT1, PRG2, WIZ,
RAB34, SOD2, MIB1, PNPO, DUSP26, OR11L1, MEGF8, BMP7, KRT5, IGLL1, DDAH2, NPNT, IGF2R, GPX4, TSKS, VIL1, RNASE4, TARS1, RASSF9, KRT17, AP4M1, PLOD3, CD19, MOGS, STAMBP,
COMMD7, OTUB1, NR2C2AP, ALCAM, SDCBP2, SLC44A4, KIF3B, APOD, LXN, PCDH15, CNP, NKX6-1, PPIA, CST5, SUSD2, EIF3E, NHLRC3, GGACT, ARSL, KIF1B, KCNG2, PLEKHA1, UPK3B, CST4, SLC11A2,
H2AC1, DVL2, RREB1, MT3, NCSTN, CBY2, PTP4A2, FCGR3A, C6, QDPR, PDZK1, H1-4, SLC15A2, CSRP1, NECTIN4, UBL3, SMURF1, TEPSIN, NOTCH1, SNAPIN, COL8A1, CLTA, SFTPD, SERPINB12, CRISP3,
TPP1, PICALM, CST6, PRF1, ALOX12, DYNLL1, CNTN1, ZFYVE21, GOLIM4, KRT74, SPP2, HDHD2, PGAM2, RAPGEF6, FASN, C5AR1, ANP32B, IARS1, VTI1B, MAN1A2, SYNGR2, UXS1, PYGB, DHRS2, ENO3,
SCP2, MMP7, SORT1, TOR1B, CLIC1, DEFA5, ACTR1A, SLC26A4, IL18BP, CMBL, CDH2, NKD2, SDK1, TUBB, SERINC5, AMY2A, CD40, LGI3, STMN2, TMBIM1, SLC26A6, RFNG, PPIL1, GOLGA7, H2AC25,
CCT8, SYBU, ATP6V1C2, SLC22A6, PTPRD, TUBB8, TNFAIP3, APOM, TOM1L1, PPCS, SNX18, CARMIL1, PFKP, PKHD1, PDE8A, S100A4, CD47, CRYZ, MYO6, STX6, SYT17, AP1AR, ANGPT1, PIGR, TCP1,
ACY3, FGA, MYRIP, CD274, TAOK2, TPM4, SCYL2, FNDC3A, STX8, CD14, CETP, NUDCD2, COPS5, PMM2, NRAS, KIF12, GALNT16, KRT8, BCAP31, DYNLRB2, RABEP1, CAPZA2, DNAJC13, ARAP1, TP53INP1,
PPP2CA, CLVS2, ATP8A1, SERPINB6, MVB12A, REEP2, NCF2, PLN, CLINT1, PIK3C3, KPNA4, KCNMA1, GHRHR, RAB3D, CDC42, ANXA6, KDELR2, PRDX1, RAB25, YWHAG, B4GALT5, LDHB, PRKAR2A, NCKAP1L, LYPD2,
CLIC3, TWF2, NDRG2, NAGK, DCTN2, GSTA3, PALM, CDK5RAP2, HAP1, MAOB, SEPTIN5, CTNNB1, OSCAR, IL6ST, SLC26A2, TOMM40, GSS, FGF9, CUL4B, SLC4A1, ALS2CL, GM2A, XPNPEP2, CD33, CA1,
STX17, ATP1A2, UPK2, EEF1G, HSPA9, CAD, EMILIN1, ANXA8L1, GNAI2, MLC1, KRT71, GNAZ, TALDO1, MYO5C, CALB1, MOB1B, GNG5, FLOT1, UBA52, SLC39A4, ATAD2, AMY2B, F11R, CFD, MGAT5,
TPPP3, ALDH1L1, NTF4, ABHD8, HFE, DYNC1H1, RNASE3, TRPV2, SYK, SNRPB, HADHB, NCALD, IGFBP2, FAT2, MYL12A, BPI, TIRAP, QSOX1, ITGAM, AOC1, GPD1, KRT84, RPS5, SLC30A7, MYO1D,
PTRHD1, LMAN2, RAP1GDS1, PSMA8, CDH16, ATP5PD, IGFBP3, RPS19, RFFL, SERPINA3, GRIA1, C5, MVB12B, REG1B, SNX6, TEKTL1, DSC1, RINL, GPR143, UBE2M, RHOB, CTNS, MYL6B, UPB1, DMXL2,
FTH1, NME1, ARPC1A, TNFRSF8, EIF5A, EXOC3L1, GLIPR1L1, CLPS, RAB19, HIBCH, LOXL4, SUCLG1, RAB5A, ENTPD1, KPNB1, DPYS, EPHB1, GMDS, GBE1, GGTLC2, GUCA2A, NLGN3, ARL2, SERPINA10, CHGB,
KCNK9, VPS29, CACTIN, CLDN3, STON2, RAB15, CAB39L, KRT86, SLC3A2, TMPRSS11D, HSPB1, DSP, F5, SEC22B, GATD1, SEPTIN6, PLA2G4F, PDCD5, MGP, STRIP1, TMC8, ECH1, SELENBP1, EGF, CHI3L1,
CPNE6, CRIM1, H2BC9, CFL2, RPL22, CHMP1A, CFB, PSMB8, AMOT, ACO1, AEBP1, UCHL1, GNPTG, CORO1A, MITD1, NPHS1, SSBP1, RPL27, TTN, PDZK1IP1, H2AZ2, PARK7, H2AC7, APBA1, GALNS,
MBD5, MAGEF1, MAP6D1, CHIC1, PGAM1, SEMA3B, ALDH6A1, FUZ, RBP4, BMP1, CRTAC1, PTPN6, SYTL1, ATP6V1D, MS4A1, SYT9, GRID1, LGR6, NDUFB1, RPL37A, SUMO3, TLR7, PPFIA2, EEF1A1, TBC1D4,
CCT2, PKD1L3, MASP2, COX5B, STX12, PSMA7, PITPNB, SRSF1, NCS1, PDXP, RNF11, PLA2G4A, TH, PATE4, MYL12B, ATP2B3, PPL, TSPAN6, PM20D2, SRSF7, EXT2, ELANE, PRRC2A, TXNDC17, FTL,
GSTO1, TBC1D2, FBLN5, ATP7B, NCKAP1, S100A11, HBS1L, UBE2D3, SDHB, STK24, VPS37B, TXNDC5, GRIN2A, ARF4, UACA, ERAP1, UBE2D2, AHCYL1, TKT, STK10, ATP5F1C, YES1, RHOT2, ALK, DNAJB3P,
MYDGF, AP2M1, BPIFB1, CBR1, PTGR2, PLXDC2, EBAG9, LTBP4, STX2, ABCC1, PROCR, NRSN1, SRP9, PLLP, RAB21, UBA1, SNRPD2, NAMPT, RALB, TMEM106A, SLC12A1, MACROH2A1, B4GALT1, VPS13D, SLC25A3,
RPL5, SLC5A9, PCSK5, GAA, VAMP7, BPIFA2, RAB1B, ARHGEF12, AHNAK, NTRK1, RPS27A, SNCA, FABP4, CUL3, MAPKAPK2, TGM3, MIEN1, ROBO4, PSMD1, SNCG, PXDN, GAL, CARD11, ROBO2, RBL2,
DAB2, CEP131, PHB1, SCN10A, SSPN, WNT5A, DEFB1, ERBB2, RNH1, RAB11FIP4, COL15A1, ANO5, GGT1, GNB4, ANO1, SLC4A4, HPN, IQCB1, VSIG4, SEC11A, ST13, OAF, CCT4, UMOD, PDPK1,
ZP3, GP1BA, CD59, CTLA4, DERA, ATP6V0A2, G6PD, STX1B, ISLR, ADH6, ATM, GPI, LOXL1, ARF3, NUMB, TIAL1, TBC1D15, PTPN23, DCXR, DUSP23, PRDX2, UFC1, SLAMF1, C1QB, CHID1,
DDC, SLC9A1, PRKAG1, SERPINE2, ACACA, ADAMTS1, ATP2B2, CNDP2, SLC25A5, ENTPD5, PEBP1, BPHL, DENND1A, SERPINA7, STXBP2, ATP6V1C1, RAB1A, ARHGEF2, CILP, GOT2, ITFG1, LGMN, OVGP1, HDAC11, GREB1,
PDCD2, ABCA12, PNP, UBE2V2, CKAP4, NAGA, RAB20, SNX2, PADI2, CALR, KRT78, RUVBL2, LCK, CSTB, GPR155, DNASE1L1, TBC1D21, TMED2, FKBP4, KRT79, ACTG1, SAA2, COL1A2, AK2, CD22,
RUVBL1, TUBA1B, MAT2B, DUSP16, ZNF763, RPL35A, SERPINC1, CIB1, PKP1, MINK1, BCAS1, CLRN3, GPM6A, HNRNPM, EFNA1, PRKCH, NDUFB3, AP1G1, CNST, ABCA1, EIF3H, AZGP1, GSTCD, MTAP, CPD,
PCDH12, LAMC1, PI16, TRABD2B, NPC2, SLC16A1, NAPB, PRR27, PLD4, HSPA4, TMT1A, SEC14L3, BGN, BKGD, ARF5, HCK, GLO1, DCT, SLC30A5, YIPF1, GAL3ST4, BMP3, GSTP1, WASF3, STK11,
DYSF, GABARAP, SLC25A25, ARL14, BTG2, POTEF, AKR1B10, POMT1, IDH1, S100P, GSTM3, DSC2, CAPN1, LMBRD1, FUT3, DENND4C, COMMD1, ANXA13, GSR, WIPF1, MMP9, CDC42SE2, AP3B2, HPD, ACTB,
RAB11B, GCH1, PBLD, PRKACA, LRPAP1, PSMA2, RHOC, CYB5R1, COL4A2, ITGB7, ACTN1, RIPOR1, PLEKHG5, GNAS, SVOP, LGALS3BP, AKR1E2, CD38, SCNN1G, RPSA, SYT4, MPI, CHL1, EFR3A, SMPDL3A,
PGK2, SERPINI1, MIOX, S100A16, PMEL, CTH, PLCB1, DOP1B, ACTA1, SLC5A1, ALS2, RETN, PI4KA, EMP2, PCYOX1, METRNL, PTGR1, ATP1B1, TBC1D17, NAPEPLD, SNX33, FAS, LPAR1, VIPAS39, ITGB1BP1,
PSMD14, GINM1, PAFAH1B2, ATP2B1, AZU1, SLPI, RPL23, APPL1, VPS35, SLC25A1, BMF, CRKL, TACSTD2, APCS, ITM2C, H2AZ1, FGB, NUDT5, UTRN, ACTC1, C1QTNF9B, FHIT, ARSF, SUB1, NAA50,
PLA2G1B, DLST, SYNGR3, COPS4, RAB18, SERHL2, SLC5A2, KRT72, ZPBP, RUSC2, KNG1, RAP1A, MACROH2A2, SH3TC2, TGOLN2, PGRMC1, AQP2, CCN5, GNA14, DNAJC5, PCDH11X, GLTP, B3GNT8, MTMR2, MYO1C,
NPAP1, PEPD, PKLR, LAMP2, SELENOP, SYT11, NIBAN1, BDH2, VAMP1, IFT25, DMBT1, FCN2, TOR3A, PPP1R7, IFNGR1, ARPC5L, UBE2N, WASHC1, IQUB, ACMSD, EPB41L2, RUSC1, DPP6, HPX, LMAN2L,
ERMAP, HAVCR2, KRT10, PON3, INPP5A, CXADR, TNFSF13, C9, ATP6V1G1, PAM, SLC1A5, GBP5, TM9SF2, ACOT13, ARHGDIA, SERPINB13, ALOX15B, ITIH2, TMEM63A, ABI1, CPA3, ACY1, APOC2, GJA1, CTSE,
WNT5B, TUBA4A, NUCLEOLIN
